Gene set: protein tyrosine kinase activity
Species: Homo sapiens
Database: Harmonizome dataset GO Molecular Function Annotations 2025
Description: Catalysis of the reaction: ATP + a protein tyrosine = ADP + protein tyrosine phosphate. (Gene Ontology, GO_0004713)
Link: http://amigo.geneontology.org/amigo/term/GO:0004713
Set type: molecular function
Association: gene-molecular function associations from curated gene annotations
Measurement: association by literature curation

Genes (103):
ABL1, ABL2, ALK, AXL, BAZ1B, BCR, BLK, BMX, BTK, CAMKK2, CHKA, CLK3, CLK4, COLEC11, CSF1R, CSK, DDR1, DDR2, DYRK1A, DYRK2, EGFR, EIF2AK3, EPHA1, EPHA2, EPHA4,
EPHA7, EPHB2, EPHB4, ERBB2, ERBB3, ERBB4, FER, FES, FGFR1, FGFR2, FGFR3, FGR, FLT1, FLT3, FLT4, FRK, FYN, HCK, HIPK1, HIPK2, HIPK3, HIPK4, IGF1R, INSR, INSRR,
ITK, JAK1, JAK2, JAK3, KDR, KIT, LCK, LMTK1, LTK, LYN, MATK, MELK, MERTK, MST1R, MTOR, MUSK, NTRK1, NTRK3, PDGFRA, PDGFRB, PEAK1, PKDCC, PKM, PKN2, PTK2,
PTK2B, PTK6, RET, RORA, ROS1, RPS6KA5, RYK, SLTM, SRC, SRMS, STYK1, SYK, TEC, TEK, TELO2, TIE1, TNK1, TNK2, TTBK1, TTR, TWF1, TXK, TYK2, TYRO3, WEE1,
WEE2, YES1, ZAP70
